# chemokine receptor binding

Organism: Homo sapiens
Source: Gene Ontology annotations
Aspect: molecular function
Evidence codes: IBA biological aspect of ancestor; IDA direct assay; IEA electronic annotation; IMP mutant phenotype; IPI physical interaction; NAS non-traceable author statement

Binding to a chemokine receptor.

Genes annotated directly (11):
- CCL19 (C-C motif chemokine ligand 19): enables, IDA PMID:23341447
- CCL2 (C-C motif chemokine ligand 2): enables, IDA (occurs in membrane; has input CCR2) PMID:25411203
- CCL21 (C-C motif chemokine ligand 21): enables, IDA PMID:23341447; IEA
- CCL25 (C-C motif chemokine ligand 25): enables, IDA PMID:23341447
- CCL27 (C-C motif chemokine ligand 27): enables, IEA
- CCL28 (C-C motif chemokine ligand 28): enables, IEA
- CCL5 (C-C motif chemokine ligand 5): enables, IDA (occurs in membrane; has input CCR5) PMID:25411203; IPI with ACKR1 PMID:7517217; IPI with UniProtKB:O08707 PMID:9139699
- CCRL2 (C-C motif chemokine receptor like 2): enables, IPI with RARRES2 PMID:14530373
- CXCL12 (C-X-C motif chemokine ligand 12): enables, IMP PMID:22457824
- S100A14 (S100 calcium binding protein A14): enables, IMP PMID:18606705; IBA
- XCL1 (X-C motif chemokine ligand 1): enables, NAS PMID:7602097; IDA PMID:9632725

Further genes annotated to more specific terms (64):
CCL8 CXCL2 CXCL5 CCL23 CXCL11 TFF2 CCL18 DEFB109B CCL17 CCR2 CCL26 DEFB130B DEFB4A PF4 CCL20 CCL16 CCL3L1 CXCL16 DEFB103A CX3CL1 CCL14 DEFB1 CMTM1 NES CXCL8
CCL4L1 STAT3 DEFB110 CXCL10 XCL2 CCL3 GPR15LG CCL15 C3 NARS1 YARS1 CXCL14 CXCL9 DEFB133 CX3CR1 JAK1 CCL1 DEFB114 ITCH PPBP CCL4 CCL7 CXCL17 CCL22 CCL13
CXCL3 CXCL6 CCL11 CNIH4 CCL24 C5 DEFB106A MSMP CREB3 PF4V1 CKLF CXCL1 CXCL13 DEFB130A

Identifier: GO:0042379
Parent terms: is a G protein-coupled receptor binding; is a cytokine receptor binding
Child terms with annotated genes: chemokine activity (51); CX3C chemokine receptor binding (3); CXCR chemokine receptor binding (17); CCR chemokine receptor binding (47)
